Set: p73 transcription factor network
Species: Homo sapiens
Database: Harmonizome dataset PID Pathways
Link: http://public.ndexbio.org/#/network/a88c505e-6194-11e5-8ac5-06603eb7f303
Set type: pathway
Association: protein-pathway associations from curated pathways
Measurement: association by literature curation

Genes (73):
ABL1, ADA, AEN, AFP, BAK1, BAX, BBC3, BCL2L11, BRCA2, BUB1, BUB3, CCNA2, CCNB1, CCNE2, CDK1, CDK2, CDK6, CDKN1A, CHEK1, CLCA2, DCP1B, DEDD, EP300, FAS, FASN,
FBXO45, FLOT2, FOXO3, GATA1, GDF15, GRAMD4, HAGH, HEY2, HSF1, IL4R, ITCH, JAG2, JAK1, KAT5, MAPK11, MAPK14, MDM2, MYC, NDUFS2, NEDD4L, NSG1, PEA15, PFDN5, PIN1, PLK1,
PLK3, PLPP1, PML, PRKACB, RACK1, RAD51, RB1, RCHY1, RELA, RNF43, S100A2, SERPINA1, SERPINE1, SFN, SIRT1, SP1, TP53AIP1, TP53I3, TUBA1A, UBE4B, WT1, WWOX, YAP1
